GO term: regulation of arginine biosynthetic process
Species: Arabidopsis thaliana
Database: Gene Ontology annotations
Description: Any process that modulates the frequency, rate or extent of arginine biosynthetic process.
Identifier: GO:1900079
Synonyms: regulation of arginine anabolism; regulation of arginine biosynthesis; regulation of arginine formation; regulation of arginine synthesis
Parent terms: is a regulation of small molecule metabolic process; is a regulation of amino acid biosynthetic process
Regulates: regulates L-arginine biosynthetic process
Aspect: biological process
Evidence codes: TAS traceable author statement

Genes annotated directly (1):
- GLB1 (nitrogen regulatory P-II-like protein): acts upstream of or within, TAS PMID:16377628
